Organism: Xenopus laevis
Source: Gene Ontology annotations
Aspect: biological process
Evidence codes: IEA electronic annotation

Genes annotated directly (2):
- hmgcs1.L (3-hydroxy-3-methylglutaryl-CoA synthase 1 L homeolog): acts upstream of or within, IEA
- hmgcs1.S (3-hydroxy-3-methylglutaryl-CoA synthase 1 S homeolog): acts upstream of or within, IEA

GO term: obsolete farnesyl diphosphate biosynthetic process, mevalonate pathway
OBSOLETE. The pathway that converts acetate, in the form of acetyl-CoA, to farnesyl diphosphate (FPP) through a series of mevalonate intermediates. Farnesyl diphosphate is an important substrate for other essential pathways, such as biosynthesis of sterols.
Identifier: GO:0010142
Synonyms: farnesyl diphosphate anabolism, mevalonate pathway; farnesyl diphosphate formation, mevalonate pathway; farnesyl diphosphate synthesis, mevalonate pathway; isoprenoid pathway
